Organism: Mus musculus
Source: Mouse Genome Informatics, Mammalian Phenotype annotations of single-gene genotypes

Genes whose perturbation gives this phenotype (1):
- Sc5d (sterol-C5-desaturase): Sc5d<tm1Fdp>/Sc5d<tm1Fdp> PMID:12812989

Phenotype: narrow frontonasal prominence
decreased width of the unpaired embryonic process that is formed from the tissues surrounding the forebrain vesicle and develops into the forehead and bridge of the nose/snout
Identifier: MP:0030252
Synonyms: narrow forebrain process; narrow forebrain prominence; narrow frontonasal mass; narrow frontonasal process
Parent terms: is a small frontonasal prominence
